Organism: Mus musculus
Source: SMPDB, Enrichment Map gene sets
Note: members projected from human orthologs

Genes (17):
- Amdhd2 (amidohydrolase domain containing 2)
- Chit1 (chitinase 1)
- Cmas (cytidine monophospho-N-acetylneuraminic acid synthetase)
- Gfpt1 (glutamine fructose-6-phosphate transaminase 1)
- Gne (glucosamine (UDP-N-acetyl)-2-epimerase/N-acetylmannosamine kinase)
- Gnpda1 (glucosamine-6-phosphate deaminase 1)
- Gnpnat1 (glucosamine-phosphate N-acetyltransferase 1)
- Hexa (hexosaminidase A)
- Hk1 (hexokinase 1)
- Nagk (N-acetylglucosamine kinase)
- Nanp (N-acetylneuraminic acid phosphatase)
- Nans (N-acetylneuraminic acid synthase (sialic acid synthase))
- Npl (N-acetylneuraminate pyruvate lyase)
- Pgm3 (phosphoglucomutase 3)
- Renbp (renin binding protein)
- Slc17a5 (solute carrier family 17 (anion/sugar transporter), member 5)
- Uap1 (UDP-N-acetylglucosamine pyrophosphorylase 1)

Pathway: G(M2)-Gangliosidosis: Variant B, Tay-Sachs Disease
Identifier: SMP0000534
